nucleotide-sugar biosynthetic process
Homo sapiens, Harmonizome dataset GO Biological Process Annotations 2023

The chemical reactions and pathways resulting in the formation of nucleotide-sugars, any nucleotide in which the distal phosphoric residue of a nucleoside 5'-diphosphate is in glycosidic linkage with a monosaccharide or monosaccharide derivative. (Gene Ontology, GO_0009226)

Link: http://amigo.geneontology.org/amigo/term/GO_0009226
Set type: biological process
Association: gene-biological process associations from curated gene annotations
Measurement: association by literature curation

Genes (16):
- AMDHD2 (amidohydrolase domain containing 2)
- GFPT1 (glutamine--fructose-6-phosphate transaminase 1)
- GFPT2 (glutamine--fructose-6-phosphate transaminase 2)
- GMPPB (GDP-mannose pyrophosphorylase B)
- GNPDA1 (glucosamine-6-phosphate deaminase 1)
- GNPDA2 (glucosamine-6-phosphate deaminase 2)
- GNPNAT1 (glucosamine-phosphate N-acetyltransferase 1)
- MPI (mannose phosphate isomerase)
- NANS (N-acetylneuraminate synthase)
- PGM3 (phosphoglucomutase 3)
- PMM1 (phosphomannomutase 1)
- PMM2 (phosphomannomutase 2)
- UAP1 (UDP-N-acetylglucosamine pyrophosphorylase 1)
- UAP1L1 (UDP-N-acetylglucosamine pyrophosphorylase 1 like 1)
- UGDH (UDP-glucose 6-dehydrogenase)
- UXS1 (UDP-glucuronate decarboxylase 1)
